Organism: Mus musculus
Source: miEAA, NPInter mature

microRNAs (1):
- mmu-miR-382-5p

microRNA set: NONMMUG000128
